# MP_ABNORMAL_AXON_RADIAL_SORTING

Organism: Mus musculus
Source: MSigDB 2026.2.Mm, Mammalian Phenotype Ontology

any anomaly in the process by which immature Schwann cells surround axons of mixed caliber and send cytoplasmic processes that resemble lamellipodia between axons, to progressively choose and segregate the larger axons at the periphery of the bundle

Members (5):
- Adgrg6 (adhesion G protein-coupled receptor G6)
- Lama2 (laminin, alpha 2)
- Lama4 (laminin, alpha 4)
- Mpz (myelin protein zero)
- Sbf1 (SET binding factor 1)

Exact source: MP:0020452
